C21-steroid hormone metabolic process
Homo sapiens, miEAA, miRPathDB GO Biological process mature

microRNAs (2):
- hsa-miR-4664-5p
- hsa-miR-342-5p
